Gene set: SSN8
Species: Saccharomyces cerevisiae
Database: YeastEnrichr library PPI Hubs BioGRID 2018
Set type: interaction partners of the named gene

Genes (52):
- ADR1 (DNA-binding transcription factor ADR1)
- APP1 (phosphatidate phosphatase APP1)
- ASK10 (Ask10p)
- BBC1 (Bbc1p)
- BEM1 (phosphatidylinositol-3-phosphate-binding protein BEM1)
- BOI1 (Boi1p)
- BUD14 (protein phosphatase regulator BUD14)
- CCR4 (CCR4-NOT core exoribonuclease subunit CCR4)
- CDC25 (Ras family guanine nucleotide exchange factor CDC25)
- CDC36 (CCR4-NOT core subunit CDC36)
- CDC39 (CCR4-NOT core subunit CDC39)
- clpB
- DHH1 (DExD/H-box ATP-dependent RNA helicase DHH1)
- DOC1 (anaphase promoting complex subunit DOC1)
- FKS1 (1,3-beta-D-glucan synthase)
- GAL4 (galactose-responsive transcription factor GAL4)
- GCD7 (translation initiation factor eIF2B subunit beta)
- GCN2 (serine/threonine-protein kinase GCN2)
- GIS4 (Gis4p)
- HEK2 (Hek2p)
- ISW1 (chromatin-remodeling ATPase ISW1)
- IXR1 (DNA-binding transcription repressor IXR1)
- KIN28 (TFIIH complex serine/threonine-protein kinase subunit KIN28)
- MDS3 (Mds3p)
- MDV1 (Mdv1p)
- MOT2 (CCR4-NOT core ubiquitin-protein ligase subunit MOT2)
- MPT5 (Mpt5p)
- MYO3 (myosin 3)
- MYO5 (myosin 5)
- NUT1 (Nut1p)
- PEX13 (peroxin PEX13)
- PHO85 (cyclin-dependent serine/threonine-protein kinase PHO85)
- PIG1 (protein phosphatase regulator PIG1)
- PMD1 (Pmd1p)
- RGR1 (Rgr1p)
- RIE1 (Rie1p)
- RNQ1 (prion domain-containing protein RNQ1)
- SAP185 (Sap185p)
- SFL1 (Sfl1p)
- SIN4 (Sin4p)
- SIT4 (type 2A-related serine/threonine-protein phosphatase SIT4)
- SLT2 (mitogen-activated serine/threonine-protein kinase SLT2)
- SNF1 (AMP-activated serine/threonine-protein kinase catalytic subunit SNF1)
- SRB5 (Srb5p)
- SRB6 (Srb6p)
- SRB8 (Srb8p)
- SSA1 (Hsp70 family ATPase SSA1)
- SSA3 (Hsp70 family ATPase SSA3)
- SSN2 (Ssn2p)
- SSN3 (cyclin-dependent serine/threonine protein kinase SSN3)
- TUP1 (chromatin-silencing transcriptional regulator TUP1)
- YCK1 (serine/threonine protein kinase YCK1)
